tyrosinemia type I pathway
Homo sapiens, Rat Genome Database Pathway Ontology annotations

Type I tyrosinemia results from defects in the fumarylacetoacetate hydrolase (FAH) enzyme that catalyzes the last step in the tyrosine degradation pathway.

Identifier: PW:0001608
Synonyms: hepatorenal tyrosinemia pathway; tyrosinemia type I disease pathway
Parent terms: is a tyrosinemia pathway
Evidence codes: EXP inferred from experiment

Genes annotated directly: EXP from SMPDB (18):
ADH1A, ALDH3A1, AOC1, COMT, DBH, DCT, DDC, FAH, GOT1, GSTZ1, HAAO, HGD, HPD, MAOA, MIF, PNMT, TAT, TYR
